Organism: Danio rerio
Source: Gene Ontology annotations
Aspect: molecular function
Evidence codes: IEA electronic annotation; ISS sequence or structural similarity

Genes annotated directly (1):
- parp1 (poly (ADP-ribose) polymerase 1): enables, ISS; IEA

GO term: NAD+-protein-tyrosine ADP-ribosyltransferase activity
Catalysis of the reaction: L-tyrosyl-[protein] + NAD+ = H+ + nicotinamide + O-(ADP-D-ribosyl)-L-tyrosyl-[protein].
Identifier: GO:0140808
Parent terms: is a NAD+-protein mono-ADP-ribosyltransferase activity
